Organism: Mus musculus
Source: miEAA, miRTarBase mature

microRNAs (16):
- mmu-miR-429-3p
- mmu-miR-665-3p
- mmu-miR-804
- mmu-miR-298-5p
- mmu-miR-509-5p
- mmu-miR-709
- mmu-miR-200b-3p
- mmu-miR-1195
- mmu-miR-3089-5p
- mmu-miR-876-5p
- mmu-miR-1199-5p
- mmu-miR-200c-3p
- mmu-miR-217-5p
- mmu-miR-3064-3p
- mmu-miR-880-3p
- mmu-miR-3470a

microRNA set: Zfp459
